Organism: Danio rerio
Source: Gene Ontology annotations
Aspect: molecular function
Evidence codes: IMP mutant phenotype

Genes annotated directly (1):
- vash1 (vasohibin 1): enables, IMP (part of lymph vessel development) PMID:33547133; IMP (part of regulation of sprouting angiogenesis) PMID:33547133

GO term: tubulin-tyrosine carboxypeptidase activity
Catalysis of the reaction: C-terminal L-alpha-aminoacyl-L-glutamyl-L-glutamyl-L-tyrosyl-[tubulin] + H2O = C-terminal L-alpha-aminoacyl-L-glutamyl-L-glutamyl-[tubulin] + L-tyrosine.
Identifier: GO:0106423
Synonyms: tubulinyl-Tyr carboxypeptidase
Parent terms: is a metallocarboxypeptidase activity
